Transcription factor: ZIC1 (Zic family zinc finger 1)
Species: Homo sapiens
Database: ChEA3 tissue library, circulatory
Content: genes co-expressed with the factor in samples of this tissue

Co-expressed genes (300):
ZIC4 TLX1 RP11-467M13.3 USP17L13 OR2J4P IGLL4P IGKV1OR-2 CLUHP8 RBPJP7 RP11-14J7.7 DKK2 DDX11L8 RP11-589F4.2 RPL31P47 ZNF75A AQP7P2 KRT6A RP11-571E6.4 GLDC RAB5CP1 LL22NC03-88E1.18 GLUD2 SNX18P5 RP11-295P22.2 RP11-146D12.6
RP11-327I22.3 GXYLT1P3 SNX29P1 KRT5 MVP AC005086.3 CH17-39B16.2 SLURP1 RXFP4 GXYLT1P5 OR2A1 CTD-2272G21.3 KRTAP9-4 RP11-492M19.3 USP17L16P XXBAC-BPG637J10.3 LGR6 TMX2P1 LDHAL6B WFIKKN1 CTD-2547E10.3 ABCB10P4 RP11-506H20.2 PCNPP3 MTCO3P12
FAM90A8 SNAPC5P1 ZSWIM1 RP11-810K23.7 RP11-757O6.7 RP11-643N23.2 AC012314.19 RP11-368M16.6 FBXO21 AKR1E2 FAM90A16 FAM90A9 COTL1P1 EIF1AD RP11-459O16.7 SUPT4H1P1 PLEKHG6 SSX13P OR7E66P AQP7P1 FP325317.1 TAS1R3 EML2 LAMP5 BOD1P1
CYP4F23P RP11-228G3.1 FLYWCH1P1 LCE1D SH3GL2 SPTBN2 BRWD1P3 RP11-756P10.7 RP11-274E6.1 CLEC2A RP11-98J23.2 TRIM35 OR10G7 GPR79P EIF2S3 RP11-439M15.1 AC092718.1 RP11-689J19.1 CTB-159G17.4 DNM1P47 NPTX2 AC127070.1 AF196972.3 RP3-354N19.1 RP11-60E8.4
CCN5 AIG1 RIMKLBP2 HNRNPF GLUD1 AC254952.1 AP000457.2 HAO2 AFAP1L1 ACTR3BP1 GRPEL2P1 MMP27 BRINP1 OR1N1 DPYD NR0B1 SBSN THAP12P3 FAM90A6P RP11-432M8.12 COX6B1P5 CEACAMP6 CTC-260E6.2 RP4-612C19.2 ZNF772
ENPP7P12 RP1-34B20.21 AL050303.11 MARCKSL1P1 OR10G5P ANKRD27 RP11-700F16.2 CBY3 ELOA3BP RP11-255A11.4 AC079781.7 PFKL E2F3P2 AIG1P1 SLC1A6 RPS3P2 KLF8P1 RP11-476I15.5 RP11-408E5.6 TOPORSLP PLCZ1 RP11-702M1.2 RP11-345I18.1 POM121L10P RP11-824M15.3
AC109631.1 FAM106DP AC104650.1 RPN1 CTD-2085J24.5 CA15P1 OR5H7P RP11-152F13.10 AC103563.7 OR2M1P HMGN2P35 CADPS2 FTH1P25 WDFY1 RP11-231C14.6 LETM1 PPP1R1AP1 AC017028.1 GAPDHP59 ZNF324B U91328.2 SLC43A1 H2BC26 AC010642.2 HSPA1B
OR2C3 ZBTB7C RP11-379P1.4 RP11-439E19.6 EIF2B2 PRKAG3 CRK SCN10A PHB1P21 AC009303.3 FARS2 CYP19A1 UBE2Q2P4Y UBE2Q2P5Y ARFGEF2 OR52W1 RP13-672B3.5 POU4F1 CUL4A H4C8 TBC1D8 POLR3E PPL FERMT3 OR6M3P
DCUN1D3 HSD3B7 OR56B3P MAOA ADCY9 H2BC4 RAP2A RPSAP13 RP11-565H13.3 ADAM1A CYP4F25P CSNK1G2P1 RPTN PCDHA6 OR2B7P RP11-603K19.1 MTATP6P7 ALDH8A1 VPS16 RP11-521A24.1 H2BC21 RP11-507K12.1 RP11-175G14.2 H2AC17 IRX1
TMEM101 DHX38 RP11-831F12.3 RELL1 RP11-486G15.1 RBM14-RBM4 TRHR AP004289.1 NRADDP NTN3 H2BC11 SNX18P4 RP11-175B9.2 RP11-648M2.1 AC093850.1 OR13F1 RBM15 RP11-12A20.4 RP11-430C7.2 RP11-1H15.1 AC108059.4 CLNS1A H2BC18 H4C13 PHB1P6
RP11-383J24.2 ELOBP4 ANKRD28 SP9 RP11-644F5.12 TRPC2 H2BC13 AC003989.4 RP11-209D20.2 CRIPTOP6 RP11-639E23.1 RAB37 RP11-655M14.14 CYCSP40 RP11-113A11.3 PHB1P2 RP11-517A5.6 RP1-20N2.7 SPCS1 PRPH AC007283.4 STON2 GLRX5 AC012362.3 MZT1P1
RP11-632K20.2 KRT8P28 POR LRFN2 IGKV2OR2-10 WDR35 HMGN1P11 LA16C-13E4.3 QRSL1P2 CTC-550M4.1 ATP6V1A FBXW5 OR10D4P VN1R84P SLC2A3P1 WDR13 RPS12P31 RP11-863N1.4 AC093724.2 EIF3KP1 PAFAH1B2 RNF2P1 AC055876.1 RP11-673D15.8 H2BC17
